microRNA set: spinal cord motor neuron cell fate specification
Species: Homo sapiens
Database: miEAA, miRPathDB GO Biological process mature

microRNAs (1):
- hsa-miR-378a-3p
